glycerophospholipid catabolic process
Homo sapiens, Harmonizome dataset GO Biological Process Annotations 2023

The chemical reactions and pathways resulting in the breakdown of glycerophospholipids, any derivative of glycerophosphate that contains at least one O-acyl, O-alkyl, or O-alkenyl group attached to the glycerol residue. (Gene Ontology, GO_0046475)

Link: http://amigo.geneontology.org/amigo/term/GO_0046475
Set type: biological process
Association: gene-biological process associations from curated gene annotations
Measurement: association by literature curation

Genes (28):
ABHD12, ABHD12B, ABHD16A, ABHD16B, ENPP2, ENPP6, GDE1, GDPD1, GDPD3, GPCPD1, LIPC, OCRL, PLA2G10, PLA2G15, PLA2G4A, PLA2G4B, PLA2G4C, PLA2G4D, PLA2G4E, PLA2G4F, PLA2G5, PLA2G6, PLA2G7, PNLIPRP2, PNPLA6,
PNPLA8, PRDX6, SMPD4
